# enoyl-[acyl-carrier-protein] reductase (NADPH) activity

Organism: Canis lupus familiaris
Source: Gene Ontology annotations
Aspect: molecular function
Evidence codes: IEA electronic annotation

Catalysis of the reaction: a 2,3-saturated acyl-[ACP] + NADP+ = a (2E)-enoyl-[ACP] + H+ + NADPH.

Genes annotated directly (2):
- MECR (mitochondrial trans-2-enoyl-CoA reductase): enables, IEA
- FASN (fatty acid synthase): enables, IEA

Identifier: GO:0141148
Parent terms: is a enoyl-[acyl-carrier-protein] reductase [NAD(P)H] activity
